Organism: Homo sapiens
Source: Harmonizome dataset Pathway Commons Protein-Protein Interactions
Set type: interacting protein
Association: protein-protein associations from low-throughput or high-throughput protein-protein interaction data
Measurement: association by data aggregation

Genes (168):
AGO2, ANKLE2, ANKRD28, ANKRD44, ANKRD52, APP, ARHGEF2, ATP6V1F, CCDC6, CCT2, CCT3, CCT4, CCT5, CCT6A, CCT7, CCT8, CEP43, CKMT1A, CTTNBP2, CTTNBP2NL, DHX38, E2F1, EEF1AKMT3, EP300, FBXO25,
GINS3, GINS4, GLO1, GLYATL3, HNF4A, IPO7, ITSN1, LGALS1, LGALS3, LIMD1, MAX, MBD3, MCFD2, MEA1, MED15, MID1, MID2, MIF, MOB4, MUC16, MYC, MYL12A, NDRG1, NEDD8, NENF,
NUBP2, NUDC, NUDCD2, OTUD5, PABPC1, PABPC4, PAIP2, PALLD, PCBP1, PDCD5, PDCD6, PDCL3, PDIA6, PDLIM1, PEBP1, PFDN1, PFDN2, PFDN5, PFDN6, PHLDA3, PHPT1, PLIN3, POMP, PPFIA1, PPFIA2,
PPFIA3, PPIA, PPIL3, PPME1, PPP1R14B, PPP2CA, PPP2CB, PPP2R1A, PPP2R1B, PPP2R2A, PPP2R2D, PPP2R3B, PPP2R5A, PPP2R5B, PPP2R5C, PPP2R5D, PPP2R5E, PPP4C, PPP4R1, PPP4R2, PPP4R3A, PPP4R3B, PPP4R4, PPP6C, PPP6R1,
PPP6R2, PPP6R3, PRDX5, PRKDC, PRR14L, PSRC1, PXN, PYGM, RAC1, RAD23B, RBM12, RNF214, RPAP1, RPLP1, S100A11, S100A13, S100A4, S100P, SEC24A, SGO1, SH3BGRL, SIKE1, SIN3A, SLMAP, SNRPF,
SNX12, SNX3, SP100, SRSF1, SRXN1, STAM, STAT1, STAT6, STIP1, STMN2, STRIP1, STRN, STRN3, STRN4, SUMO2, TAGLN2, TCP1, TES, THADA, TIPRL, TKT, TLE3, TOM1L2, TP53, TP63,
TP73, TUBB6, TYMS, UBC, UBD, UBE2B, UBE2D1, UBE4B, UBQLN2, UBR5, UBXN1, UNK, USP9X, VBP1, VPS4B, WDR77, YAP1, ZFYVE19

Gene list: IGBP1
immunoglobulin (CD79A) binding protein 1. The proliferation and differentiation of B cells is dependent upon a B-cell antigen receptor (BCR) complex. Binding of antigens to specific B-cell receptors results in a tyrosine phosphorylation reaction through the BCR complex and leads to multiple signal transduction pathways. [provided by RefSeq, Jul 2008] (NCBI Entrez Gene Database, 3476)
Link: http://www.ncbi.nlm.nih.gov/gene/3476
